Set: shelterin
Species: Homo sapiens
Database: Harmonizome dataset GeneRIF Biological Term Annotations
Set type: biological term
Association: gene-biological term associations from literature-supported statements describing functions of genes
Measurement: association by literature curation

Genes (14):
- ACD (ACD shelterin complex subunit and telomerase recruitment factor)
- CDKN2A (cyclin dependent kinase inhibitor 2A)
- CGGBP1 (CGG triplet repeat binding protein 1)
- CHEK2 (checkpoint kinase 2)
- KMT2A (lysine methyltransferase 2A)
- POT1 (protection of telomeres 1)
- RTEL1 (regulator of telomere elongation helicase 1)
- TERF1 (telomeric repeat binding factor 1)
- TERF2 (telomeric repeat binding factor 2)
- TERF2IP (TERF2 interacting protein)
- TERT (telomerase reverse transcriptase)
- TINF2 (TERF1 interacting nuclear factor 2)
- TNKS (tankyrase)
- TP53 (tumor protein p53)
